Disease: Familial Dysalbuminemic Hyperthyroxinemia
Species: Homo sapiens
Database: Rat Genome Database disease ontology annotations
Description: An inherited autosomal dominant trait characterized by abnormally elevated levels of total serum THYROXINE; (T4) in euthyroid patients with abnormal SERUM ALBUMIN that binds T4 with enhanced affinity. The serum levels of free T4, free T3, and TSH are normal. It is one of several T4 abnormalities produced by non-thyroid disorder. This condition is due to mutations of the ALB gene on CHROMOSOME 4.
Identifier: DOID:9001986
Synonyms: dysalbuminemic hyperthyroxinemia; euthyroid hyperthyroxinemia 1; FDAH; FDH
Parent terms: is a hyperthyroxinemia; is a genetic disease
Evidence codes: EXP inferred from experiment; IAGP association of genotype and phenotype; IDA direct assay; IEP expression pattern

Genes annotated directly (1):
- ALB (albumin): EXP from CTD PMID:8048949; IAGP from ClinVar; IAGP from OMIM; 6 more | severity, IEP PMID:19844712
